Gene list: URB1
Species: Homo sapiens
Database: Harmonizome dataset Pathway Commons Protein-Protein Interactions
Description: URB1 ribosome biogenesis 1 homolog (S. cerevisiae).  (NCBI Entrez Gene Database, 9875)
Link: http://www.ncbi.nlm.nih.gov/gene/9875
Set type: interacting protein
Association: protein-protein associations from low-throughput or high-throughput protein-protein interaction data
Measurement: association by data aggregation

Genes (53):
C1QBP, COIL, DDX21, DHX15, DHX30, DHX9, DKC1, FBL, GAR1, GPATCH4, HNRNPA1, HNRNPF, HNRNPUL1, IPO5, KPNA1, KPNA2, KPNA6, KPNB1, LARP7, LGR4, MAPK6, NCK1, NHP2, NOLC1, NOP10,
NOP56, NOP58, NUFIP1, PABPC1, PINX1, RPL17, RRP9, RSL1D1, RUVBL1, RUVBL2, SART3, SIRT7, SNRPB, SNRPD1, SNRPD2, SNRPD3, SNRPE, SNRPN, SNU13, SSB, TAB1, TARDBP, TGS1, UBC, WDR43,
WRAP53, ZNHIT3, ZNHIT6
